Organism: Homo sapiens
Source: ChEA3 tissue library, retina
Content: genes co-expressed with the factor in samples of this tissue

Co-expressed genes (300):
NRL, PDE6B, LRIT1, LGALSL, TULP1, GUCY2D, AANAT, MAK, GNAT1, PSD, VOPP1, GUCA1A, CYTH1, SEPTIN4, CABP4, ANO2, RDH12, WIF1, RTN4RL1, SYNGR1, AMPH, FRMPD2, ROM1, DSCAML1, DDC,
KLHL8, KCNV2, ADD1, KCNJ14, CPLX3, GNB5, LRTM1, GUCA1C, PLA2G4C, PLCH2, PRPH2, NEURL1, SYP, PANK4, IMPDH1, AIPL1, LHFPL4, NSF, PDE6G, ALDOC, PAIP2B, CNKSR2, FMN1, VPS37A, CACNB2,
NXNL1, SLC12A5, TMEM237, LAMP5, WDR20, ABCA4, REEP6, GRK1, ELOVL4, TJP2, RS1, FABP12, ATP8A2, SAMD11, SLC24A1, PRR35, SCAMP5, KLHL11, RP5-1187M17.10, RGS9BP, LRIT2, TMCC2, LNP1, USH2A, HPCAL4,
PROM1, RETREG3, DGKE, MEF2C, CA2, DNAJC6, TAFA3, IMPG1, ARR3, DRD1, TNRC6C, SPEF1, MYL4, JPH3, PDE6C, CACNA1F, PCP2, NR2E3, AGT, SLC32A1, RP1L1, SLC39A5, LBHD1, GABRR1, SERF1A,
GRTP1, RRH, CACNA2D4, CASZ1, CNGA1, BBS7, GPR137B, AMIGO1, MOAP1, CAMK1D, ZPBP, SLC6A6, FRMPD1, HS3ST3B1, DUSP26, GRK7, CIPC, PLCD4, PRCD, CLCN4, GAD1, SLC34A1, CNGB1, SAMD7, PPP2R2B,
ELMOD1, LHFPL3, RGS9, NECAP1, PACSIN1, MTUS1, PHLPP2, KCNB1, DOC2B, CNNM4, YPEL2, RHO, CAMK2B, EFR3A, EGF, HCN1, SYNPR, TMEM215, SLC24A4, SERINC4, GPR160, TULP4, RIMS2, PPP1R3F, PLEKHB1,
DISC1, LIX1, MCUR1, MAP7, GABRG3, ENO2, AP3M2, CPEB3, SCAPER, CKB, PLCXD2, SERF1B, BHLHE23, CEP192, HS6ST1, NGB, SNAP25, LRRC24, HLF, RP11-529A4.12, SPHKAP, USH1C, SLC15A3, HIPK1, ZFR2,
MADD, DIRAS2, REEP2, ARL13B, RASSF2, JAKMIP1, AKNA, ATXN1, RP11-96L14.7, NETO1, GNAZ, GRM1, OSBP2, DLG4, ACSL6, GLB1L2, DTNBP1, GPR152, MTMR7, UBE2QL1, UNC119, SAG, USP2, PCBP3, GNGT1,
GUCA1B, UNC13C, TMEM108, ARL3, GPR179, KCNA5, CPNE6, LRRC39, EPHB6, NTNG2, RASD1, SYNDIG1L, NAPB, PTPRU, SPTBN5, CCDC177, GLMN, GNB1, SERPINI1, FSCN2, PCARE, BICDL1, GNAT2, RP11-795F19.5, ASB8,
RPGRIP1, BBS12, GRIK1, LMTK2, SV2B, MARCHF9, STX3, PDE6A, ZNF875, SLC1A7, MAPK4, KIAA1614, CDC42EP4, PDE6D, SAMD15, SLC6A1, ZSCAN18, ARSG, SIK2, ATP6V1B2, GABRG2, C15orf61, PTPRN, CABP5, DPF3,
ESPN, MINAR1, CEP120, GPR162, SPINK4, RHPN2, BBOF1, PGGT1BP1, FAM169A, DCLK3, CAMK2G, SAMD8, DUSP10, DOK6, GABRR2, SYT1, WDR17, TECPR1, PCDH15, CARTPT, CFC1, THSD7B, RP11-655M14.4, MXRA7, SGIP1,
TMEM221, ALPL, BBS4, ABCG4, GABRA1, PKP1, KCNIP2, ZNF540, SLC8A3, OR6B3, CPLX4, ROGDI, ZDHHC2, UNC13B, RNF170, KRT222, SH3GL2, PPM1H, TUB, CDS1, CAMSAP1, DDB1, GPATCH11, ALMS1, DNAH7

Transcription factor: RAX2 (retina and anterior neural fold homeobox 2)
